threonine deaminase activity
Homo sapiens, Gene Ontology annotations

Catalysis of the reaction: L-threonine = 2-oxobutanoate + NH4.

Identifier: GO:0004794
Synonyms: L-threonine ammonia-lyase (2-oxobutanoate-forming); L-threonine ammonia-lyase activity; L-threonine deaminase activity; L-threonine dehydratase activity; threonine dehydrase activity
Parent terms: is a ammonia-lyase activity
Aspect: molecular function
Evidence codes: EXP inferred from experiment; IBA biological aspect of ancestor; IDA direct assay; IEA electronic annotation

Genes annotated directly (2):
- SDS (serine dehydratase): enables, IDA PMID:15618015; IDA PMID:16580895; EXP PMID:18342636; IEA; 1 more
- SDSL (serine dehydratase like): enables, IDA PMID:16580895; EXP PMID:18342636; IEA; IBA
